nuclear androgen receptor binding
Danio rerio, Gene Ontology annotations

Binding to a nuclear androgen receptor.

Identifier: GO:0050681
Synonyms: AR binding
Parent terms: is a nuclear receptor binding
Aspect: molecular function
Evidence codes: ISS sequence or structural similarity

Genes annotated directly (1):
- prkcbb (protein kinase C, beta b): enables, ISS
